Organism: Homo sapiens
Source: Harmonizome dataset Pathway Commons Protein-Protein Interactions
Set type: interacting protein
Association: protein-protein associations from low-throughput or high-throughput protein-protein interaction data
Measurement: association by data aggregation

Genes (372):
AAK1, ACOT8, ACOX1, ACTL6A, ACTN4, ADAMTSL4, AGRN, AHNAK, AIMP1, AIMP2, ALB, ALDH3A2, ALYREF, ANXA2, AP2A1, APOB, ARG1, ATP5F1A, AURKA, AURKB, AZI2, BCAP31, BMP2K, CAD, CALCOCO2,
CAMK2D, CAMK2G, CAMKK2, CAT, CCNT1, CCT2, CCT3, CCT6A, CCT7, CDC5L, CDK3, CKAP4, CLTC, COL8A2, COLGALT1, COLGALT2, COPA, COPB1, COPB2, CRTAP, CSE1L, CSNK2A1, DARS1, DCD, DDR1,
DDX21, DDX5, DHX15, DHX9, DLAT, DLST, DNAJC10, DSC1, DSG1, DSP, DST, DYNC1H1, DYNC1I2, DYNC1LI1, DYNC1LI2, DYNLL1, EEA1, EEF1D, EEF1G, EFEMP2, EFTUD2, EGFR, EIF3A, EIF3B, EIF3C,
EIF3E, EIF3F, EIF3I, EIF3L, ELAVL1, EPPK1, EPRS1, EXOSC10, FER, FLG2, FLNB, FYN, GAK, GANAB, GAPDH, GCN1, GEMIN5, GNL3, GOLGA2, GOLGB1, GPRC5A, GSK3A, GSK3B, GTF2I, H1-1,
H4C6, HDAC1, HDAC6, HEBP1, HNRNPA1, HNRNPA2B1, HNRNPA3, HNRNPAB, HNRNPC, HNRNPD, HNRNPDL, HNRNPF, HNRNPH1, HNRNPK, HNRNPL, HNRNPM, HNRNPR, HNRNPU, HNRNPUL1, HNRNPUL2, HRNR, HSD17B4, HSP90AA1, HSP90AB1, HSPA1B,
HSPA5, HSPA8, HTATSF1, IARS1, IDS, IKBKE, ILF2, ILF3, IPO7, IQGAP1, ITGA1, ITGA2, ITGB4, JUP, KARS1, KLB, KLHL12, KRT1, KRT10, KRT13, KRT14, KRT15, KRT16, KRT17, KRT18,
KRT19, KRT2, KRT5, KRT6A, KRT6B, KRT7, KRT73, KRT77, KRT8, KRT80, KRT9, KRTAP4-12, KTN1, LARP1, LARS1, LGALS3BP, LMNA, MAP3K11, MAPK14, MAPK8, MARK1, MARK2, MARK3, MARK4, MATR3,
MELK, MET, MRE11, MTREX, MVP, MYBBP1A, MYH9, NAP1L1, NAT10, NIP7, NONO, NOP2, NPM1, NQO2, NSUN2, NUCLEOLIN, NUMA1, P3H1, P3H2, P3H3, PABPC1, PABPC4, PDHB, PDPK1, PFKP,
PIM1, PKM, PKN1, PKN2, PLEC, PLOD1, PLOD2, PLOD3, PPIB, PRDX1, PRKAA1, PRKAA2, PRKAB1, PRKAB2, PRKAG1, PRKAG2, PRKCA, PRKCD, PRKDC, PRMT1, PRPF19, PRPF4, PRPF6, PRPF8, PSMA2,
PSMA6, PSMA7, PSMC1, PSMC2, PSMC3, PSMC4, PSMC5, PSMC6, PSMD1, PSMD12, PSMD2, PSMD3, PTBP1, PUF60, PXN, QARS, RACK1, RAD50, RANBP2, RANGAP1, RARS1, RBBP7, RBMX, RPL10, RPL10A,
RPL11, RPL12, RPL13, RPL13A, RPL14, RPL15, RPL17, RPL18, RPL18A, RPL19, RPL23, RPL23A, RPL24, RPL27, RPL3, RPL30, RPL31, RPL4, RPL5, RPL7, RPL7A, RPL8, RPLP0, RPN1, RPN2,
RPS10, RPS11, RPS12, RPS13, RPS14, RPS15A, RPS16, RPS18, RPS19, RPS2, RPS20, RPS23, RPS24, RPS25, RPS26, RPS27, RPS28, RPS3, RPS3A, RPS4X, RPS5, RPS6, RPS6KA1, RPS6KA3, RPS6KA4,
RPS6KA6, RPS7, RPS8, RPS9, RPSA, RRBP1, RUVBL1, RUVBL2, SACK1H, SERBP1, SERPINB12, SF3A1, SF3B1, SF3B2, SF3B3, SF3B4, SFPQ, SIK2, SIK3, SMARCA4, SMC2, SMC4, SNRNP200, SNRNP40, SNRPA1,
SNRPB2, SNRPD2, SNRPD3, SNRPE, SPR, SPTAN1, SPTBN1, SQSTM1, SRP14, STK10, STK3, STK33, STK4, SUB1, SURF4, SYK, SYNCRIP, TANK, TBK1, THOC2, TNIK, TNK1, TNK2, TNPO1, TP53BP1,
TPR, TRIM28, TTN, TUBA1B, TUBA1C, TUBA4A, TUBB, TUBB3, TUBB4B, UBA52, UBQLN4, ULK3, UPF1, UTRN, VCL, XPO1, XRCC6, XRN2, YBX1, YWHAG, YWHAZ, ZNF326

Gene set: COL8A1
collagen, type VIII, alpha 1. This gene encodes one of the two alpha chains of type VIII collagen. The gene product is a short chain collagen and a major component of the basement membrane of the corneal endothelium. The type VIII collagen fibril can be either a homo- or a heterotrimer. Alternatively spliced transcript variants encoding the same protein have been observed. [provided by RefSeq, Dec 2011] (NCBI Entrez Gene Database, 1295)
Link: http://www.ncbi.nlm.nih.gov/gene/1295
